Schwann cell proliferation
Homo sapiens, miEAA, miRPathDB GO Biological process mature

microRNAs (11):
- hsa-miR-101-3p
- hsa-miR-130a-3p
- hsa-miR-5701
- hsa-miR-4467
- hsa-miR-222-3p
- hsa-miR-4667-5p
- hsa-miR-9-5p
- hsa-miR-4700-5p
- hsa-miR-8089
- hsa-miR-221-3p
- hsa-miR-3151-5p
